# L-lysine:L-arginine antiporter activity

Organism: Mus musculus
Source: Gene Ontology annotations
Aspect: molecular function
Evidence codes: IEA electronic annotation; ISO sequence orthology; ISS sequence or structural similarity

Enables the transfer of a solute or solutes from one side of a membrane to the other according to the reaction: L-lysine(out) + L-arginine(in) = L-lysine(in) + L-arginine(out).

Genes annotated directly (3):
- Slc25a29 (solute carrier family 25 (mitochondrial carrier, palmitoylcarnitine transporter), member 29): enables, ISS; ISO
- Slc7a6 (solute carrier family 7 (cationic amino acid transporter, y+ system), member 6): enables, ISS; IEA; ISO
- Slc7a9 (solute carrier family 7 (cationic amino acid transporter, y+ system), member 9): enables, ISS; ISO

Identifier: GO:0106439
Parent terms: is a L-lysine transmembrane transporter activity; is a antiporter activity; is a L-arginine transmembrane transporter activity
